15260889-SuppTable2
Homo sapiens, Harmonizome dataset GeneSigDB Published Gene Signatures

Study: PMID:15260889
Link: http://genesigdb.org/genesigdb/signaturedetail.jsp?signatureId=15260889-SuppTable2
Set type: PubMedID
Association: gene-PubMedID associations by PubMedID of publication reporting gene signature
Measurement: association by data aggregation

Genes (521):
ACAT2, ACD, ACLY, ACOT8, ACP1, ACTA2, ACTL6A, ADA, ADAM12, ADAMTS1, ADD1, ADGRG6, ADI1, ADK, ADRM1, AHCY, AIP, AK4, AKAP12, AKR1B1, AKT3, ALG3, ALKBH1, AMPD3, ANKH,
ANKRD1, ANKRD10, ANLN, ANP32E, APBB1, APOB, APRT, ARG2, ARID5B, ARL4A, ARMCX1, ARPC1B, ATAD2, ATP5F1B, ATP6V1B1, ATRX, AURKA, AURKB, BARD1, BCL11A, BCL2L13, BCL7B, BIRC5, BRCA1, BUB1B,
C8orf33, CALHM2, CASC3, CAVIN3, CCN2, CCNA2, CCNB2, CCNF, CCNI, CCT6A3P, CCT6B, CD47, CD59, CDC123, CDC25B, CDC6, CDCA3, CDCA4, CDCA5, CDCA7, CDCA8, CDH11, CDK1, CDK2, CDK4,
CDKN1A, CEACAM1, CENPA, CENPF, CEP55, CEP57, CHAF1A, CHAF1B, CHCHD2, CHEK1, CHTF18, CIT, CIZ1, CKAP2, CKB, CKMT1B, CKS1B, CKS2, CLDN1, CLDN11, COASY, COL4A2, COL6A1, COL6A2, COQ6,
CORO1C, COX20, CPNE1, CPS1, CREG1, CS, CSNK2B, CSTF1, CTNNAL1, CTNNBL1, CTNND2, CTSB, CXCL6, CYC1, CYGB, CYP2A6, CYP3A5, DANCR, DAPK1, DDX10, DDX28, DEK, DEPDC1, DEPP1, DFFA,
DHCR7, DHFR, DHTKD1, DIAPH3, DIO2, DLAT, DLGAP5, DLK1, DNAH11, DNPH1, DOCK11, DONSON, DPM2, DTYMK, DUT, DYNC2I2, E2F1, E2F4, EBP, ECE2, EDC4, EEF1E1, EIF4A3, ELOA, EMC8,
EMD, EPB41L4B, ERCC2, ERG28, ERH, ETF1, ETFA, ETFB, ETV4, EVI5, EXOSC9, EZH2, F2, F2R, FANCD2, FANCL, FARP1, FEN1, FLAD1, FLOT2, FN1, FOS, FOXK2, FOXM1, FOXP1,
FUBP1, GALK2, GCHFR, GLCE, GMNN, GMPS, GPC3, GPN1, GPNMB, GPSM2, GPX3, GRINA, GSS, GSTM3, GTF3C4, H1-0, H2AC25, H2AX, H2AZ1, H2AZ2, H2BC11, H2BC13, H2BC21, H2BC8, HAT1,
HDGF, HIBADH, HLA-A, HLA-DOA, HLA-DQB1, HLF, HMGB1, HMGB2, HMGN2, HS6ST2, HSPD1, HSPG2, IDH3A, IDH3B, IFRD2, IGFBP7, IL11RA, INSR, IRS1, JAG1, JMY, JPT1, JUNB, KCNAB1, KIF13B,
KIF23, KIF2C, KIFC1, KLHDC7A, KPNA2, KRT15, KRT5, KRT6B, LACTB2, LAGE3, LAP3, LBH, LBR, LDLR, LIG4, LIPE, LMNB2, LMTK2, LOXL1, LPL, LRP1, LRP11, LSM2, LTBP2, LYAR,
MACF1, MAD2L1, MAF1, MAFB, MAGEF1, MAL, MANBAL, MAPK13, MAPRE1, MBL2, MCAM, MCCC1, MCCC2, MCM3, MCM4, MCM5, MCM7, MCM8, MDH2, MED16, MELK, MGP, MLST8, MMAB, MMP2,
MMP7, MOV10, MPHOSPH6, MPL, MRE11, MRGBP, MROH1, MRPL1, MRPL11, MRPL16, MRPL37, MRPL38, MRPL39, MRPL41, MRPL48, MRPS17, MRPS2, MRPS24, MRPS35, MTHFD2, MUM1, MVD, MVK, MYBL2, MYC,
MYLK, MZT1, NCAPD3, NCAPG2, NDE1, NDUFA10, NDUFB5, NDUFB9, NDUFV1, NEK2, NFIA, NIPSNAP2, NPAS2, NR3C1, NRDC, NRP2, NRXN2, NSD2, NSUN3, NTHL1, NUDT3, NUDT5, NUP153, NUP155, NUSAP1,
NUTF2, ODF2, OGA, ORC6, OSER1, PA2G4, PAICS, PAK2, PARVA, PAXX, PBK, PBX2, PBX3, PCBP1, PCDH1, PCNA, PDK4, PEX12, PEX13, PEX6, PGAM5, PHC3, PHF2, PHKG1, PHKG2,
PIGR, PIK3CD, PIK3IP1, PIP5K1B, PIPSL, PKMYT1, PLEKHA5, PLK1, PLK4, PLS1, PMP22, PMPCA, POFUT1, POLD1, POLD2, POLE3, POLR2J2, PPIH, PPP6C, PRDX2, PROS1, PROSER1, PSMA2, PSMA4, PSMC4,
PSMD5, PSPH, PSRC1, PTPN21, PTTG1, PWP1, PXMP2, RAB30, RAB35, RABL6, RAD21, RAD23B, RAD51, RAE1, RALY, RAPH1, RBMX, RBP4, RFC3, RFC4, RMI2, RNASE1, RNF114, RNF135, RPA3,
RPL35, RPS5, RRM1, RRM2, RRP1, RTN4, RUFY3, RUMY2, RUNX1, RUVBL1, RXRA, S1PR1, SAC3D1, SBSPON, SCD, SCGB2A2, SDHA, SEMA3G, SEPHS1, SEPHS2, SERPINA1, SERPINA3, SERPING1, SET, SF1,
SFTPC, SFXN1, SHMT1, SHMT2, SLC1A5, SLC22A3, SLC25A1, SLC25A10, SLC25A11, SLC25A25, SLC29A2, SLC5A8, SMURF2, SNAPC5, SNRPA, SNRPA1, SNRPC, SPARC, SRSF10, SSNA1, SSPN, SSRP1, STAG2, STAT5A, STK17A,
STOML2, SUSD6, SYNJ2, SYTL2, TACC3, TAP2, TBCD, TBX3, TCAF1, TCF7, TCOF1, TEAD4, TEX30, TFAM, TGFBR2, TGM2, THAP11, TIMM50, TK1, TMEM38B, TMPO, TNC, TNNT1, TOMM40, TOP2A,
TOPBP1, TP53, TPRN, TPX2, TRAP1, TRIM13, TRIM22, TRIM59, TRIP12, TRIP13, TRMT6, TSN, TUBG1, TXNIP, TYMS, UBE2C, UBE2D3, UBE2S, UBXN2A, UHRF1, UNC5CL, UQCRC1, USP1, USP13, USP21,
UTP4, VAPB, VASP, VBP1, VIM, VMP1, WASF1, WDR5, WSB1, XPO4, XRCC3, YARS1, ZDHHC12, ZFP1, ZNF160, ZNF292, ZNF3, ZNF608, ZNHIT2, ZWILCH, ZWINT
